Organism: Homo sapiens
Source: Enrichr library Jensen COMPARTMENTS
Set type: proteins located in a subcellular compartment
Resource: http://compartments.jensenlab.org/

Genes (148):
- ABCC9 (ATP binding cassette subfamily C member 9)
- ACOT1 (acyl-CoA thioesterase 1)
- ACTA1 (actin alpha 1, skeletal muscle)
- ACTN2 (actinin alpha 2)
- ADCY9 (adenylate cyclase 9)
- AK1 (adenylate kinase 1)
- AK2 (adenylate kinase 2)
- ANO5 (anoctamin 5)
- APOA4 (apolipoprotein A4)
- ARL14 (ARF like GTPase 14)
- ARPC4 (actin related protein 2/3 complex subunit 4)
- ART3 (ADP-ribosyltransferase 3 (inactive))
- ASPN (asporin)
- ATP1A3 (ATPase Na+/K+ transporting subunit alpha 3)
- ATP2A1 (ATPase sarcoplasmic/endoplasmic reticulum Ca2+ transporting 1)
- AURKC (aurora kinase C)
- BCKDHA (branched chain keto acid dehydrogenase E1 subunit alpha)
- BCL3 (BCL3 transcription coactivator)
- CACNA1S (calcium voltage-gated channel subunit alpha1 S)
- CASZ1 (castor zinc finger 1)
- CAVIN2 (caveolae associated protein 2)
- CCL22 (C-C motif chemokine ligand 22)
- CD163L1 (CD163 molecule like 1)
- CD79A (CD79a molecule)
- CDH16 (cadherin 16)
- CDO1 (cysteine dioxygenase type 1)
- CEACAM7 (CEA cell adhesion molecule 7)
- CFH (complement factor H)
- CGB3 (chorionic gonadotropin subunit beta 3)
- CGB7 (chorionic gonadotropin subunit beta 7)
- CGB8 (chorionic gonadotropin subunit beta 8)
- CKB (creatine kinase B)
- CKM (creatine kinase, M-type)
- CKMT1A (creatine kinase, mitochondrial 1A)
- CKMT1B (creatine kinase, mitochondrial 1B)
- CKMT2 (creatine kinase, mitochondrial 2)
- COX4I2 (cytochrome c oxidase subunit 4I2)
- COX6A2 (cytochrome c oxidase subunit 6A2)
- CXCL11 (C-X-C motif chemokine ligand 11)
- CYP2A13 (cytochrome P450 family 2 subfamily A member 13)
- CYP2A6 (cytochrome P450 family 2 subfamily A member 6)
- CYP2A7 (cytochrome P450 family 2 subfamily A member 7)
- CYP2B6 (cytochrome P450 family 2 subfamily B member 6)
- CYP2F1 (cytochrome P450 family 2 subfamily F member 1)
- CYP51A1 (cytochrome P450 family 51 subfamily A member 1)
- CYTH2 (cytohesin 2)
- DGUOK (deoxyguanosine kinase)
- DMRT3 (doublesex and mab-3 related transcription factor 3)
- DUSP3 (dual specificity phosphatase 3)
- ECH1 (enoyl-CoA hydratase 1)
- ENO3 (enolase 3)
- ERCC1 (ERCC excision repair 1, endonuclease non-catalytic subunit)
- ERCC2 (ERCC excision repair 2, TFIIH core complex helicase subunit)
- FABP3 (fatty acid binding protein 3)
- FHL2 (four and a half LIM domains 2)
- FLCN (folliculin)
- FTL (ferritin light chain)
- GPI (glucose-6-phosphate isomerase)
- HAO1 (hydroxyacid oxidase 1)
- HERC5 (HECT and RLD domain containing E3 ubiquitin protein ligase 5)
- HLA-DQB1 (major histocompatibility complex, class II, DQ beta 1)
- HLA-DQB2 (major histocompatibility complex, class II, DQ beta 2)
- HMGCS2 (3-hydroxy-3-methylglutaryl-CoA synthase 2)
- HOXD1 (homeobox D1)
- HRC (histidine rich calcium binding protein)
- HSPA2 (heat shock protein family A (Hsp70) member 2)
- INS (insulin)
- ITM2A (integral membrane protein 2A)
- ITPKC (inositol-trisphosphate 3-kinase C)
- KLHL41 (kelch like family member 41)
- KRT3 (keratin 3)
- LDHA (lactate dehydrogenase A)
- LDHB (lactate dehydrogenase B)
- LDHC (lactate dehydrogenase C)
- LIG1 (DNA ligase 1)
- LILRB5 (leukocyte immunoglobulin like receptor B5)
- LRCH4 (leucine rich repeats and calponin homology domain containing 4)
- LRRN1 (leucine rich repeat neuronal 1)
- MAN2B1 (mannosidase alpha class 2B member 1)
- MAP4K4 (mitogen-activated protein kinase kinase kinase kinase 4)
- MAST2 (microtubule associated serine/threonine kinase 2)
- MED12 (mediator complex subunit 12)
- MED13 (mediator complex subunit 13)
- MED14 (mediator complex subunit 14)
- MED15 (mediator complex subunit 15)
- MED27 (mediator complex subunit 27)
- MED29 (mediator complex subunit 29)
- MFAP5 (microfibril associated protein 5)
- MIR300 (microRNA 300)
- MRTFA (myocardin related transcription factor A)
- MSTN (myostatin)
- MTFP1 (mitochondrial fission process 1)
- MYBPC1 (myosin binding protein C1)
- MYF5 (myogenic factor 5)
- MYF6 (myogenic factor 6)
- MYH8 (myosin heavy chain 8)
- MYL1 (myosin light chain 1)
- MYL11 (myosin light chain 11)
- MYL3 (myosin light chain 3)
- MYL6 (myosin light chain 6)
- MYOD1 (myogenic differentiation 1)
- MYOG (myogenin)
- MYOM1 (myomesin 1)
- MYOM2 (myomesin 2)
- NDRG2 (NDRG family member 2)
- NINJ1 (ninjurin 1)
- NPDC1 (neural proliferation, differentiation and control 1)
- ORM1 (orosomucoid 1)
- PDK4 (pyruvate dehydrogenase kinase 4)
- PEPD (peptidase D)
- PHOX2A (paired like homeobox 2A)
- PKLR (pyruvate kinase L/R)
- PKN1 (protein kinase N1)
- PNMA2 (PNMA family member 2)
- PPARGC1A (PPARG coactivator 1 alpha)
- PRKAG3 (protein kinase AMP-activated non-catalytic subunit gamma 3)
- PRKCG (protein kinase C gamma)
- PTPN2 (protein tyrosine phosphatase non-receptor type 2)
- RECK (reversion inducing cysteine rich protein with kazal motifs)
- RNF112 (ring finger protein 112)
- ROCK1 (Rho associated coiled-coil containing protein kinase 1)
- RRAS (RAS related)
- S100A1 (S100 calcium binding protein A1)
- SCGB1D2 (secretoglobin family 1D member 2)
- SCGB3A1 (secretoglobin family 3A member 1)
- SCNN1A (sodium channel epithelial 1 subunit alpha)
- SH2D1A (SH2 domain containing 1A)
- SHC2 (SHC adaptor protein 2)
- SIX5 (SIX homeobox 5)
- SLC27A1 (solute carrier family 27 member 1)
- SLC27A6 (solute carrier family 27 member 6)
- SLC8A1 (solute carrier family 8 member A1)
- SPOCK2 (SPARC (osteonectin), cwcv and kazal like domains proteoglycan 2)
- ST8SIA4 (ST8 alpha-N-acetyl-neuraminide alpha-2,8-sialyltransferase 4)
- STAB1 (stabilin 1)
- TMOD1 (tropomodulin 1)
- TNNC1 (troponin C1, slow skeletal and cardiac type)
- TNNC2 (troponin C2, fast skeletal type)
- TNNI2 (troponin I2, fast skeletal type)
- TNNT3 (troponin T3, fast skeletal type)
- TPM1 (tropomyosin 1)
- TRIM54 (tripartite motif containing 54)
- TRIM63 (tripartite motif containing 63)
- TRU-TCA1
- TXK (TXK tyrosine kinase)
- WDR1 (WD repeat domain 1)
- WDTC1 (WD and tetratricopeptide repeats 1)
- XRCC1 (X-ray repair cross complementing 1)

Gene list: CKM complex
